TRPM7 (transient receptor potential cation channel subfamily M member 7)
Homo sapiens, KEA3, PIPs library

Content: binding partners predicted by PIPs

Interacting proteins (22):
- SLA (Src like adaptor)
- LYN (LYN proto-oncogene, Src family tyrosine kinase)
- HCN2 (hyperpolarization activated cyclic nucleotide gated potassium and sodium channel 2)
- TRPV1 (transient receptor potential cation channel subfamily V member 1)
- SOS1 (SOS Ras/Rac guanine nucleotide exchange factor 1)
- TRPC3 (transient receptor potential cation channel subfamily C member 3)
- STAT1 (signal transducer and activator of transcription 1)
- SH3BP2 (SH3 domain binding protein 2)
- STAT5A (signal transducer and activator of transcription 5A)
- WAS (WASP actin nucleation promoting factor)
- BTK (Bruton tyrosine kinase)
- VAV1 (vav guanine nucleotide exchange factor 1)
- BLNK (B cell linker)
- INSR (insulin receptor)
- TRPV4 (transient receptor potential cation channel subfamily V member 4)
- TRPV6 (transient receptor potential cation channel subfamily V member 6)
- CBL (Cbl proto-oncogene)
- WASL (WASP like actin nucleation promoting factor)
- CTTN (cortactin)
- PDGFRB (platelet derived growth factor receptor beta)
- CBLB (Cbl proto-oncogene B)
- FGR (FGR proto-oncogene, Src family tyrosine kinase)
